Organism: Xenopus tropicalis
Source: Alliance of Genome Resources disease annotations
Evidence codes: IEA electronic annotation

Associated genes (8):
- adam28 (ADAM metallopeptidase domain 28, gene 1): marker via orthology, IEA based on ADAM28 (Hsa)
- adam28.2 (ADAM metallopeptidase domain 28, gene 2): marker via orthology, IEA based on ADAM28 (Hsa)
- adam28.3 (ADAM metallopeptidase domain 28, gene 3): marker via orthology, IEA based on ADAM28 (Hsa)
- adam28.4 (ADAM metallopeptidase domain 28, gene 4): marker via orthology, IEA based on ADAM28 (Hsa)
- kif5a (kinesin family member 5A): marker via orthology, IEA based on KIF5A (Hsa)
- LOC105946911 (zinc metalloproteinase-disintegrin-like bothrojarin-1): marker via orthology, IEA based on ADAM28 (Hsa)
- LOC116409544 (zinc metalloproteinase-disintegrin-like bothrojarin-1): marker via orthology, IEA based on ADAM28 (Hsa)
- rarb (retinoic acid receptor beta): implicated via orthology, IEA based on RARB (Hsa)

Disease: asbestos-related lung carcinoma
Identifier: DOID:7596
Parent terms: is a lung carcinoma
